microRNA set: NR1I3
Species: Homo sapiens
Database: miEAA, NPInter mature

microRNAs (24):
- hsa-miR-2861
- hsa-miR-142-3p
- hsa-miR-185-3p
- hsa-miR-3160-3p
- hsa-miR-432-3p
- hsa-miR-17-3p
- hsa-miR-619-3p
- hsa-miR-335-3p
- hsa-miR-4328
- hsa-miR-4255
- hsa-miR-1276
- hsa-miR-593-3p
- hsa-miR-573
- hsa-miR-618
- hsa-miR-1253
- hsa-miR-1252-5p
- hsa-miR-670-5p
- hsa-miR-558
- hsa-miR-548x-3p
- hsa-miR-484
- hsa-miR-760
- hsa-miR-510-5p
- hsa-miR-338-3p
- hsa-miR-3155a
